Organism: Homo sapiens
Source: Harmonizome dataset GeneRIF Biological Term Annotations
Set type: biological term
Association: gene-biological term associations from literature-supported statements describing functions of genes
Measurement: association by literature curation

Genes (76):
- MME (membrane metalloendopeptidase)
- LEP (leptin)
- CYGB (cytoglobin)
- IL6 (interleukin 6)
- VEGFA (vascular endothelial growth factor A)
- BMP5 (bone morphogenetic protein 5)
- CFL1 (cofilin 1)
- BRAF (B-Raf proto-oncogene, serine/threonine kinase)
- ROCK1 (Rho associated coiled-coil containing protein kinase 1)
- CGA (glycoprotein hormones, alpha polypeptide)
- ALB (albumin)
- CDKN1A (cyclin dependent kinase inhibitor 1A)
- SENP2 (SUMO specific peptidase 2)
- STAT1 (signal transducer and activator of transcription 1)
- ELF3 (E74 like ETS transcription factor 3)
- SS18 (SS18 subunit of BAF chromatin remodeling complex)
- IFNB1 (interferon beta 1)
- ACHE (acetylcholinesterase (Yt blood group))
- CCR1 (C-C motif chemokine receptor 1)
- PAH (phenylalanine hydroxylase)
- MAPK8 (mitogen-activated protein kinase 8)
- CAMP (cathelicidin antimicrobial peptide)
- E2F1 (E2F transcription factor 1)
- CXCL13 (C-X-C motif chemokine ligand 13)
- BCR (BCR activator of RhoGEF and GTPase)
- TGFB1 (transforming growth factor beta 1)
- NRTN (neurturin)
- ESRRA (estrogen related receptor alpha)
- MAPK3 (mitogen-activated protein kinase 3)
- HMOX1 (heme oxygenase 1)
- TNFRSF11A (TNF receptor superfamily member 11a)
- MAPK1 (mitogen-activated protein kinase 1)
- SENP3 (SUMO specific peptidase 3)
- ESR1 (estrogen receptor 1)
- MBL2 (mannose binding lectin 2)
- JUN (Jun proto-oncogene, AP-1 transcription factor subunit)
- TP53 (tumor protein p53)
- HIF1A (hypoxia inducible factor 1 subunit alpha)
- EARS2 (glutamyl-tRNA synthetase 2, mitochondrial)
- MC4R (melanocortin 4 receptor)
- SLC18A3 (solute carrier family 18 member A3)
- PDX1 (pancreatic and duodenal homeobox 1)
- MIR200A (microRNA 200a)
- CRH (corticotropin releasing hormone)
- IGF1 (insulin like growth factor 1)
- LPA (lipoprotein(a))
- ADORA2A (adenosine A2a receptor)
- CLDN7 (claudin 7)
- NFE2L2 (NFE2 like bZIP transcription factor 2)
- GFRA2 (GDNF family receptor alpha 2)
- ADRB3 (adrenoceptor beta 3)
- ACTG1 (actin gamma 1)
- RPN2 (ribophorin II)
- CDK2 (cyclin dependent kinase 2)
- EXOC2 (exocyst complex component 2)
- GLCE (glucuronic acid epimerase)
- LACRT (lacritin)
- TXNIP (thioredoxin interacting protein)
- VSNL1 (visinin like 1)
- PIK3CD (phosphatidylinositol-4,5-bisphosphate 3-kinase catalytic subunit delta)
- INS (insulin)
- ABL1 (ABL proto-oncogene 1, non-receptor tyrosine kinase)
- STX3 (syntaxin 3)
- TNFSF11 (TNF superfamily member 11)
- IDE (insulin degrading enzyme)
- REN (renin)
- EPAS1 (endothelial PAS domain protein 1)
- CRP (C-reactive protein)
- CD34 (CD34 molecule)
- FTO (FTO alpha-ketoglutarate dependent dioxygenase)
- NCOA3 (nuclear receptor coactivator 3)
- CTNNB1 (catenin beta 1)
- BACH1 (BTB domain and CNC homolog 1)
- PIK3CG (phosphatidylinositol-4,5-bisphosphate 3-kinase catalytic subunit gamma)
- PKD1 (polycystin 1, transient receptor potential channel interacting)
- ARHGDIB (Rho GDP dissociation inhibitor beta)

Gene set: biphasic
